Gene list: MP:0004856 decreased ovary weight
Species: Mus musculus
Database: Enrichr library MGI Mammalian Phenotype 2017
Set type: genes associated with a phenotype

Genes (27):
- Ahr (aryl-hydrocarbon receptor)
- Aspm (abnormal spindle microtubule assembly)
- Cftr (CF transmembrane conductance regulator)
- Csf2 (colony stimulating factor 2 (granulocyte-macrophage))
- Dnd1 (DND microRNA-mediated repression inhibitor 1)
- Fshr (follicle stimulating hormone receptor)
- Galp (galanin-like peptide)
- Gnrhr (gonadotropin releasing hormone receptor)
- Kiss1 (KiSS-1 metastasis-suppressor)
- Kiss1r (KISS1 receptor)
- Lhcgr (luteinizing hormone/choriogonadotropin receptor)
- Lin28a (lin-28 homolog A)
- Mark2 (MAP/microtubule affinity regulating kinase 2)
- Mcph1 (microcephaly, primary autosomal recessive 1)
- Atr (ataxia telangiectasia and Rad3 related)
- Nos1 (nitric oxide synthase 1, neuronal)
- Npc1 (NPC intracellular cholesterol transporter 1)
- Nsmf (NMDA receptor synaptonuclear signaling and neuronal migration factor)
- Prokr2 (prokineticin receptor 2)
- Sh2b1 (SH2B adaptor protein 1)
- Spo11 (SPO11 initiator of meiotic double stranded breaks)
- Sycp1 (synaptonemal complex protein 1)
- Tac2 (tachykinin 2)
- Tet1 (tet methylcytosine dioxygenase 1)
- Ubb (ubiquitin B)
- Ube3a (ubiquitin protein ligase E3A)
- Zp3 (zona pellucida glycoprotein 3)
